torc1
Homo sapiens, Harmonizome dataset GeneRIF Biological Term Annotations

A protein complex that contains at least TOR (target of rapamycin) and Raptor (regulatory-associated protein of TOR), or orthologs of, in complex with other signaling components. Mediates the phosphorylation and activation of S6K. In Saccharomyces, the complex contains Kog1p, Lst8p, Tco89p, and either Tor1p or Tor2p. (Gene Ontology, GO_0031931)

Set type: biological term
Association: gene-biological term associations from literature-supported statements describing functions of genes
Measurement: association by literature curation

Genes (18):
AKT1 BRAF BRSK2 CRTC1 EIF4EBP1 FLCN LDHB MAP3K1 MAPKAP1 MTOR PTEN RAB5A RHEB RICTOR RPS6KB1 TSC1 TSC2 WIPI1
